# histone lysine methylation (GO:0034968)

Organism: Caenorhabditis elegans
Source: WormEnrichr library GO Biological Process AutoRIF Predicted zscore
Set type: genes predicted for the term from their co-expression with genes already linked to it

Genes (200):
mig-14, trr-1, ztf-8, C35E7.5, ubr-5, snpc-4, rtfo-1, prp-8, lsy-12, sin-3, pola-1, hira-1, mes-4, zen-4, adr-1, pole-1, htz-1, nrd-1, C50B6.3, icp-1, orc-4, ctf-4, nasp-2, mcd-1, hcp-6,
cdc-5L, hcf-1, chdp-1, npp-10, swsn-7, rgr-1, lag-1, set-5, evl-14, citk-1, tba-1, emb-5, eri-1, F54D5.5, spt-16, npp-6, gsox-1, B0205.1, Y119C1A.1, apr-1, rif-1.1, hel-1, tim-1, plk-1, smgl-2,
bmk-1, teg-4, panl-3, bub-3, gei-6, smc-5, scc-1, cyb-1, tam-1, smc-4, jmjd-2, fcd-2, C41D11.3, tftc-3, jhdm-1, mog-1, ctr-9, athp-2, let-418, pcn-1, sur-2, R09F10.3, hrpk-2, mys-1, nfi-1,
ints-7, nrde-3, fzy-1, rbr-2, hsr-9, drsh-1, ulp-2, lin-53, mcm-10, ani-1, skp-1, npp-8, citk-2, sftb-1, sdc-1, npp-21, set-21, thoc-2, aspm-1, C50F2.2, mcm-3, ham-3, dcap-2, rnr-1, knl-1,
him-1, isw-1, lin-54, lin-35, dpy-28, ced-9, asd-1, W05H9.2, coh-1, apc-17, gfl-1, clsp-1, cdk-1, cfim-2, ythc-2, bltp-2, sna-2, rig-4, mrg-1, gon-4, dscc-1, F28H6.4, apc-1, xpo-1, knl-2,
pcmd-1, scc-3, taf-1, syf-3, mcm-4, pqe-1, pig-1, capg-2, cec-5, ced-4, set-2, efl-1, lin-13, dom-3, gcn-2, ergo-1, inx-3, F12F6.1, srgp-1, lex-1, ddx-17, dcr-1, wnk-1, phf-10, rad-50,
npp-3, pbrm-1, ccep-97, unc-71, swsn-6, edc-4, brf-1, mcm-7, swsn-4, noca-1, bet-2, T07F8.4, tra-2, ndc-80, top-2, swsn-2.2, F10E9.3, cdl-1, spdl-1, brc-1, lin-65, cyk-4, spr-5, C01G6.3, nop-1,
spt-5, unc-40, hrpf-2, capg-1, dsh-2, smc-3, smrd-1, atm-1, cfp-1, mtr-4, kle-2, mtk-1, mes-3, mis-12, phf-15, gldr-2, attf-2, mbtr-1, C49F5.6, swsn-9, wapl-1, lsd-1, aap-1, rad-54.L2, ztf-18
